GO term: integrin alphaX-beta2 complex
Species: Mus musculus
Database: Gene Ontology annotations
Description: An integrin complex that comprises one alphaX subunit and one beta2 subunit.
Identifier: GO:0034689
Synonyms: alphaX-beta2 integrin complex
Parent terms: is a integrin complex
Aspect: cellular component
Evidence codes: IBA biological aspect of ancestor; IEA electronic annotation; ISO sequence orthology

Genes annotated directly (3):
- Itgax (integrin alpha X): part of, IBA; IEA; ISO
- Itgb2 (integrin beta 2): part of, ISO
- Itgb2l (integrin beta 2-like): part of, ISO
